# starch binding

Organism: Canis lupus familiaris
Source: Gene Ontology annotations
Aspect: molecular function
Evidence codes: IEA electronic annotation

Binding to starch.

Genes annotated directly (3):
- EPM2A (EPM2A glucan phosphatase, laforin): enables, IEA
- GPCPD1 (glycerophosphocholine phosphodiesterase 1): enables, IEA
- STBD1 (starch binding domain 1): enables, IEA

Identifier: GO:2001070
Parent terms: is a polysaccharide binding
